CDAN1 (Homo sapiens): relations recorded in MSigDB transcription factor motif sets

CDAN1 has its expression controlled by CDX2; FOXA2; FOXD3; FOXI1; FOXJ1; FOXJ2; FOXL1; HNF1A; LEF1; MTF1; ONECUT1; PAX4; POU6F1; SP3; TEF; VSX1; ZHX2.